oxidized pyrimidine nucleobase lesion DNA N-glycosylase activity
Homo sapiens, Gene Ontology annotations

Catalysis of the removal oxidized pyrimidine bases by cleaving the N-C1' glycosidic bond between the oxidized pyrimidine and the deoxyribose sugar. The reaction involves formation of a covalent enzyme-pyrimidine base intermediate. Release of the enzyme and free base by a beta-elimination or a beta, gamma-elimination mechanism results in the cleavage of the DNA backbone 3' of the apyrimidinic (AP) site.

Identifier: GO:0000703
Synonyms: oxidized pyrimidine base lesion DNA N-glycosylase activity
Parent terms: is a oxidized base lesion DNA N-glycosylase activity
Aspect: molecular function
Evidence codes: IBA biological aspect of ancestor; IEA electronic annotation; TAS traceable author statement

Genes annotated directly (1):
- NTHL1 (nth like DNA glycosylase 1): enables, TAS; IBA; IEA
